Organism: Homo sapiens
Source: Harmonizome dataset HMDB Metabolites of Enzymes
Set type: metabolite
Association: protein-metabolite associations by manual literature curation
Measurement: association by literature curation

Genes (34):
- APOA1 (apolipoprotein A1)
- APOA4 (apolipoprotein A4)
- APOA5 (apolipoprotein A5)
- APOB (apolipoprotein B)
- APOC3 (apolipoprotein C3)
- APOE (apolipoprotein E)
- CD36 (CD36 molecule (CD36 blood group))
- CEL (carboxyl ester lipase)
- CES1 (carboxylesterase 1)
- CETP (cholesteryl ester transfer protein)
- CPT1A (carnitine palmitoyltransferase 1A)
- CPT1B (carnitine palmitoyltransferase 1B)
- CPT2 (carnitine palmitoyltransferase 2)
- DGAT1 (diacylglycerol O-acyltransferase 1)
- DGAT2 (diacylglycerol O-acyltransferase 2)
- LIPA (lipase A, lysosomal acid type)
- LIPC (lipase C, hepatic type)
- LIPE (lipase E, hormone sensitive type)
- LIPF (lipase F, gastric type)
- LIPG (lipase G, endothelial type)
- LPL (lipoprotein lipase)
- MGLL (monoglyceride lipase)
- MOGAT1 (monoacylglycerol O-acyltransferase 1)
- MOGAT2 (monoacylglycerol O-acyltransferase 2)
- MOGAT3 (monoacylglycerol O-acyltransferase 3)
- MTTP (microsomal triglyceride transfer protein)
- P4HB (prolyl 4-hydroxylase subunit beta)
- PLB1 (phospholipase B1)
- PNLIP (pancreatic lipase)
- PNLIPRP1 (pancreatic lipase related protein 1)
- PNLIPRP2 (pancreatic lipase related protein 2 (gene/pseudogene))
- PNPLA3 (patatin like domain 3, 1-acylglycerol-3-phosphate O-acyltransferase)
- PNPLA4 (patatin like domain 4, phospholipase and triacylglycerol lipase)
- SLC27A1 (solute carrier family 27 member 1)

Gene list: TG(18:1(9Z)/18:4(6Z,9Z,12Z,15Z)/22:2(13Z,16Z))
Link: http://www.hmdb.ca/metabolites/HMDB50191
